cellular response to tumor cell (GO:0071228)
Rattus norvegicus, miEAA, GO Annotations indirect mature

microRNAs (4):
- rno-miR-20a-5p
- rno-miR-34a-3p
- rno-miR-34a-5p
- rno-miR-17-5p
